Kinase: RPS6KB1 (ribosomal protein S6 kinase B1)
Species: Homo sapiens
Database: KEA3, PIPs library
Content: binding partners predicted by PIPs

Interacting proteins (28):
FLT1, BCAR1, CSF1R, PRKCE, ZAP70, DUSP1, WAS, JAK2, RBBP4, SGK3, HLA-DMB, CCNB1, GRAP, DUSP4, RARS1, DUSP6, HSP90AA1, CSNK2A1, CDK2, SP1, DUSP16, CASP3, DUSP2, MCM2, SGK2,
MBD3, KIT, PDGFRB
